Organism: Homo sapiens
Source: Probes & Drugs

Targets (15):
- ALDH1A1 (aldehyde dehydrogenase 1 family member A1): biochemical pActivity 5.6
- ALOX15 (arachidonate 15-lipoxygenase): biochemical pActivity 4.4
- CYP1A2 (cytochrome P450 family 1 subfamily A member 2): biochemical pActivity 4.6
- CYP2C19 (cytochrome P450 family 2 subfamily C member 19): biochemical pActivity 5.1
- CYP2C9 (cytochrome P450 family 2 subfamily C member 9): biochemical pActivity 5.35
- CYP3A4 (cytochrome P450 family 3 subfamily A member 4): biochemical pActivity 6.2
- FFP: biochemical pActivity 4.25
- HSD17B10 (hydroxysteroid 17-beta dehydrogenase 10): biochemical pActivity 4.55
- KMT2A (lysine methyltransferase 2A): biochemical pActivity 4.45
- MAPT (microtubule associated protein tau): biochemical pActivity 4.8
- MEN1 (menin 1): biochemical pActivity 4.45
- PTPN11 (protein tyrosine phosphatase non-receptor type 11): biochemical pActivity 6.0
- RECQL (RecQ like helicase): biochemical pActivity 4.55
- TGR: biochemical pActivity 4.3
- THRB (thyroid hormone receptor beta): biochemical pActivity 4.55

Compound: PD228100
